Pathway: sphingosine 1-phosphate signaling pathway
Species: Homo sapiens
Database: Rat Genome Database Pathway Ontology annotations
Description: Sphingosine 1-phosphate (S1P), a sphingolipid metabolite, can signal intracellularly as a second messenger or extracellularly as a ligand for five G-protein-coupled receptors. The S1P pathway plays important roles in processes such as cell migration, proliferation and survival. The five receptors engage similar G-proteins but their expression varies.
Identifier: PW:0000960
Parent terms: is a signaling pathway involving second messengers; is a lipid signaling pathway
Evidence codes: EXP inferred from experiment

Genes annotated directly: EXP from PID (49):
- ABCC1 (ATP binding cassette subfamily C member 1 (ABCC1 blood group))
- AKT1 (AKT serine/threonine kinase 1)
- AKT3 (AKT serine/threonine kinase 3)
- CDC42 (cell division cycle 42)
- CDH5 (cadherin 5)
- CXCR4 (C-X-C motif chemokine receptor 4)
- ELK1 (ETS transcription factor ELK1)
- FLT1 (fms related receptor tyrosine kinase 1)
- FOS (Fos proto-oncogene, AP-1 transcription factor subunit)
- GNA11 (G protein subunit alpha 11)
- GNA12 (G protein subunit alpha 12)
- GNA13 (G protein subunit alpha 13)
- GNA14 (G protein subunit alpha 14)
- GNA15 (G protein subunit alpha 15)
- GNAI1 (G protein subunit alpha i1)
- GNAI2 (G protein subunit alpha i2)
- GNAI3 (G protein subunit alpha i3)
- GNAO1 (G protein subunit alpha o1)
- GNAQ (G protein subunit alpha q)
- GNAZ (G protein subunit alpha z)
- IRS1 (insulin receptor substrate 1)
- ITGAV (integrin subunit alpha V)
- ITGB3 (integrin subunit beta 3)
- JAK2 (Janus kinase 2)
- JUN (Jun proto-oncogene, AP-1 transcription factor subunit)
- KDR (kinase insert domain receptor)
- MAPK1 (mitogen-activated protein kinase 1)
- MAPK14 (mitogen-activated protein kinase 14)
- MAPK3 (mitogen-activated protein kinase 3)
- MAPK8 (mitogen-activated protein kinase 8)
- PAK1 (p21 (RAC1) activated kinase 1)
- PDGFB (platelet derived growth factor subunit B)
- PDGFRB (platelet derived growth factor receptor beta)
- PLCB2 (phospholipase C beta 2)
- PLCG1 (phospholipase C gamma 1)
- PTGS2 (prostaglandin-endoperoxide synthase 2)
- RAC1 (Rac family small GTPase 1)
- RHOA (ras homolog family member A)
- S1PR1 (sphingosine-1-phosphate receptor 1)
- S1PR2 (sphingosine-1-phosphate receptor 2)
- S1PR3 (sphingosine-1-phosphate receptor 3)
- S1PR4 (sphingosine-1-phosphate receptor 4)
- S1PR5 (sphingosine-1-phosphate receptor 5)
- SGPL1 (sphingosine-1-phosphate lyase 1)
- SGPP1 (sphingosine-1-phosphate phosphatase 1)
- SPHK1 (sphingosine kinase 1)
- SPHK2 (sphingosine kinase 2)
- SRC (SRC proto-oncogene, non-receptor tyrosine kinase)
- VEGFA (vascular endothelial growth factor A)
